Organism: Rattus norvegicus
Source: Rat Genome Database disease ontology annotations
Evidence codes: ISO sequence orthology

Genes annotated directly (1):
- Nkx2-1 (NK2 homeobox 1): ISO from CTD; ISO from OMIM; ISO PMID:18788921; 3 more

Disease: Brain-Lung-Thyroid Syndrome
Identifier: DOID:9004758
Synonyms: CAHTP; choreoathetosis and congenital hypothyroidism; choreoathetosis and congenital hypothyroidism with or without pulmonary dysfunction; choreoathetosis, hypothyroidism, and neonatal respiratory distress; NKX2-1 related choreoathetosis and congenital hypothyroidism with or without pulmonary dysfunction
Parent terms: is a congenital hypothyroidism; is a newborn respiratory distress syndrome; is a choreatic disease; is a syndrome; is a Athetosis
